Organism: Schizosaccharomyces pombe
Source: PomBase single-locus phenotype annotations

Genes whose perturbation gives this phenotype (7):
- fim1 (fimbrin): fim1delta (deletion, microscopy) PMID:21832151
- isp6 (vacuolar serine protease Isp6): isp6delta (deletion, microscopy) PMID:16550352
- mcp6 (horsetail movement protein Hrs1/Mcp6): mcp6delta (deletion, cell growth assay) PMID:16111942
- meu10 (GPI-anchored protein Meu10): meu10-C40delta (partial_amino_acid_deletion, Not assayed or wild type, microscopy) PMID:11895484; meu10delta (deletion, microscopy) PMID:11895484
- meu14 (sporulation specific PIL domain protein Meu14): meu14delta (deletion, microscopy) PMID:12759375
- myo1 (myosin I myo1): myo1delta (deletion, microscopy) PMID:21832151
- spo5 (meiotic RNA-binding protein 1): spo5-F341A (amino_acid_mutation, Not assayed or wild type, microscopy) PMID:16896214; spo5-N (partial_amino_acid_deletion, Not assayed or wild type, microscopy) PMID:16896214; spo5-F341A,F427A (amino_acid_mutation, Not assayed or wild type, microscopy) PMID:16896214; 1 more

Further genes annotated to more specific terms (43):
sec8, mug27, npg1, mfr1, spo9, ypt7, mug28, spe2, spo4, neo1, erp5, csn1, vps5, ypt2, sst4, mei2, spo15, spo7, cdt2, spo14, tpp1, mcp4, mei3, mes1, spo13,
bqt1, mei4, pik3, ypt3, srm1, erp2, csn2, crp79, sec9, cyc1, pik1, spn2, cam1, sme2, dms1, spo3, spo20, vps17

Phenotype: abnormal prospore formation
A sporulation phenotype in which prospore formation is abnormal. In prospore formation, each haploid nucleus becomes encapsulated by a double membrane.
Identifier: FYPO:0000196
Synonyms: abnormal ascospore-type prospore assembly; abnormal ascospore-type prospore formation; abnormal forespore formation
Parent terms: is a abnormal cellular component assembly; is a developmental process phenotype; is a abnormal meiotic cell cycle process; part of abnormal sporulation
Child terms with annotated genes: abnormal prospore membrane formation (42); abolished prospore formation (3); prospore formation with septin ring dissociated from prospore membrane (1); decreased outer prospore membrane breakdown (2)
